GO term: rRNA (guanine) methyltransferase activity
Species: Saccharomyces cerevisiae S288C
Database: Gene Ontology annotations
Description: Catalysis of the reaction: S-adenosyl-L-methionine + rRNA = S-adenosyl-L-homocysteine + rRNA containing methylguanine.
Identifier: GO:0016435
Parent terms: is a rRNA methyltransferase activity
Child terms with annotated genes: rRNA (guanine-N1-)-methyltransferase activity (1); rRNA (guanosine-2'-O-ribose)-methyltransferase activity (1)
Aspect: molecular function
Evidence codes: IBA biological aspect of ancestor; IEA electronic annotation; IMP mutant phenotype

Genes annotated directly (4):
- SPB1 (27S pre-rRNA (guanosine2922-2'-O)-methyltransferase): enables, IMP PMID:15546625; IBA
- MRM1 (Mrm1p): enables, IBA
- BUD23 (18S rRNA (guanine1575-N7)-methyltransferase): enables, IMP PMID:18332120; IEA; IBA
- TRM112 (RNA methylation protein TRM112): contributes to, IMP PMID:22493060
